Organism: Homo sapiens
Source: MSigDB 2026.2.Hs, Human Phenotype Ontology

Members (7):
CFAP61 DNAH12 CFAP57 LRRC23 STK33 CFAP54 AK9

Set: HP_BENT_SPERM_FLAGELLA
Bent sperm flagella. The proportion of sperm cells whose flagella is sharply curved or has a sharp angle is above normal limits. [PMID:20111080]
Exact source: HP:0034811
